Compound: FOLIC ACID
Species: Homo sapiens
Database: Probes & Drugs

Targets (21):
- AKR1B1 (aldo-keto reductase family 1 member B): biochemical pActivity 4.28
- ALDH1A1 (aldehyde dehydrogenase 1 family member A1): biochemical pActivity 4.8
- FBXO3 (F-box protein 3): biochemical pActivity 4.4
- FOLR1 (folate receptor alpha): binding agent
- FOLR2 (folate receptor beta): binding agent
- FOLR3 (folate receptor gamma): binding agent
- GAA (alpha glucosidase): biochemical pActivity 4.3
- HPGD (15-hydroxyprostaglandin dehydrogenase): biochemical pActivity 4.45
- HSD17B10 (hydroxysteroid 17-beta dehydrogenase 10): biochemical pActivity 4.75
- KDM4E (lysine demethylase 4E): biochemical pActivity 4.8
- KMT2A (lysine methyltransferase 2A): biochemical pActivity 4.4
- MEN1 (menin 1): biochemical pActivity 4.4
- POLB (DNA polymerase beta): biochemical pActivity 4.0
- PTGS1 (prostaglandin-endoperoxide synthase 1): biochemical pActivity 5.0
- PTGS2 (prostaglandin-endoperoxide synthase 2): biochemical pActivity 4.8
- SLC19A1 (solute carrier family 19 member 1): modulator
- SLC46A1 (solute carrier family 46 member 1): modulator
- SLCO1A3: cellular pActivity 4.85
- TDP1 (tyrosyl-DNA phosphodiesterase 1): biochemical pActivity 4.4
- TSHR (thyroid stimulating hormone receptor): biochemical pActivity 5.1
- TYMS (thymidylate synthetase): cellular pActivity 4.4
